GO term: regulation of chondrocyte differentiation
Species: Gallus gallus
Database: Gene Ontology annotations
Description: Any process that modulates the frequency, rate or extent of chondrocyte differentiation.
Identifier: GO:0032330
Parent terms: is a regulation of cell differentiation; is a regulation of cartilage development
Regulates: regulates chondrocyte differentiation
Child terms with annotated genes: negative regulation of chondrocyte differentiation (15); positive regulation of chondrocyte differentiation (11); regulation of chondrocyte development (4); regulation of chondrocyte differentiation involved in endochondral bone morphogenesis (2)
Aspect: biological process
Evidence codes: IBA biological aspect of ancestor; IDA direct assay; ISS sequence or structural similarity

Genes annotated directly (3):
- MBOAT2 (membrane bound O-acyltransferase domain containing 2): involved in, ISS
- SCIN (scinderin): involved in, IDA PMID:17097081
- PTHLH (parathyroid hormone like hormone): involved in, IBA

Further genes annotated to more specific terms (24):
- ADAMTS12 (ADAM metallopeptidase with thrombospondin type 1 motif 12)
- ADAMTS7 (ADAM metallopeptidase with thrombospondin type 1 motif 7)
- ANXA2 (annexin A2)
- BMPR1B (bone morphogenetic protein receptor type 1B)
- CHADL (chondroadherin-like)
- EFEMP1 (EGF containing fibulin like extracellular matrix protein 1)
- EXFABP (extracellular fatty acid-binding protein)
- GDF5 (growth differentiation factor 5)
- GDF6 (growth differentiation factor 6)
- GREM1 (gremlin 1, DAN family BMP antagonist)
- IHH (indian hedgehog)
- LOXL2 (lysyl oxidase like 2)
- NKX3-2 (NK3 homeobox 2)
- PKDCCA (protein kinase domain containing, cytoplasmic A)
- PTPN11 (protein tyrosine phosphatase non-receptor type 11)
- RFLNA (refilin A)
- RFLNB (refilin B)
- SMAD6 (SMAD family member 6)
- SOX5 (SRY-box 5)
- SOX6 (SRY-box 6)
- SOX9 (SRY-box 9)
- WISP1 (WNT1 inducible signaling pathway protein 1)
- WNT9A (Wnt family member 9A)
- ZBTB32 (zinc finger and BTB domain containing 32)
